Disease: developmental and epileptic encephalopathy 91
Species: Xenopus laevis
Database: Alliance of Genome Resources disease annotations
Description: A developmental and epileptic encephalopathy characterized by onset of refractory multifocal seizures in the first weeks or years of life, delayed psychomotor development, poor or absent speech, and severe to profound intellectual disability that has material basis in heterozygous mutation in the PPP3CA gene on chromosome 4q24.
Identifier: DOID:0080472
Synonyms: DEE91; IECEE1; infantile or early childhood epileptic encephalopathy 1
Parent terms: is a autosomal dominant disease; is a developmental and epileptic encephalopathy
Evidence codes: IEA electronic annotation

Associated genes (2):
- ppp3ca.S (protein phosphatase 3, catalytic subunit, alpha isozyme S homeolog): implicated via orthology, IEA based on PPP3CA (Hsa)
- ppp3ca.L (protein phosphatase 3, catalytic subunit, alpha isozyme L homeolog): implicated via orthology, IEA based on PPP3CA (Hsa)
